Organism: Homo sapiens
Source: ChIP-Atlas target genes
Method: ChIP-seq peaks within 1 kb of the transcription start site, averaged over public experiments; at most 1,000 genes are listed

Genes ranked by mean peak score (1000):
PRRG2, NOSIP, MRPS31, RPS20, DMAP1, WDR24, NDUFS3, KBTBD4, USP30, SF3A3, JRK, SLX9, CDK5RAP1, SLC39A13, NMNAT1, LZIC, RPS7, MTIF2, STX16, NR1H2, RARS1, MRPL16, MED23, NME1-NME2, NME1,
KLHL20, ALG10B, ZBTB45, LTN1, BMS1, TOP3B, PPIL1, ZNF668, ZNF646, CSTF2T, ALKBH3, NUF2, MRPL3, KCTD5, PPIP5K2, GIN1, YIPF2, TIMM29, VPS25, NUP107, MRPL21, IGHMBP2, IPO4, MBTPS2, NSA2,
GFM2, NFKBIL1, ATP6V1G2, TIGD1, EIF4E2, RTEL1, TMEM208, FBXL9P, BRF2, UQCC4, DNAJC24, DCDC1, MTOR, GTF2H2C_2, ZNF846, LSM5, HNRNPA1L2, NUDCD3, ZNF165, SNRPB, AQR, GTF2H2C, HMGB1, GALK2, COPS2,
C18orf21, USPL1, KNSTRN, RBM28, TACO1, GTF2H2, C5orf34, TNRC6A, SMUG1, DPH7, SCAND1, ISY1-RAB43, ISY1, RUVBL1, AAR2, RRP15, MRPS34, EME2, PSMD11, DCP1A, TRUB2, TEFM, COQ4, YKT6, MRPL44,
SLF1, KIAA0825, VMA12, POLDIP2, SLC35H1, SEC11A, RPL29, EXOSC4, INO80B, CYREN, IMPACT, MCRS1, KRR1, TMEM230, VPS9D1, TMEM101, AURKAIP1, DPM3, SSBP1, CCAR2, DUS1L, GEMIN7, PDCD6, ROMO1, NFS1,
RHOT2, TAF1C, COMMD2, RPL37, PHB2, UBE2G2, SEC22B, MRPL24, SNAP47, STOML2, JMJD4, THOC5, MRPS18C, HELQ, INTS12, GSTCD, TRIP13, BRD9, ZMPSTE24, ZC3HC1, EDC4, PSMG3, MUL1, CTR9, TTC4,
TUFM, SH2B1, TMCO1, REXO4, MRPL20, SMG8, INTS1, SFSWAP, TOMM22, AP3S2, FBXL18, TMEM222, RSPH3, LMAN2, PRSS27, TWNK, MRPL43, TSSC4, NAA20, MFAP3, FAM114A2, MTMR9, SMG7, LAS1L, MANBAL,
EIF3G, MRPL53, RPS6KC1, RPF2, GRPEL2, SNRNP200, TRMT10C, FRA10AC1, EXOC3, RPF1, CGGBP1, NR1H3, ACP2, WDR11, C3orf38, SLC33A1, SDHAF3, EPN1, GTF2H3, EIF2B1, MVB12A, IDH3B, MED18, WDR83, APPL2,
RFXANK, BORCS8, RALA, PSMF1, ALG10, MTRF1, IPPK, UTP3, DCAF10, NOC3L, WDR83OS, PIH1D2, NKAPD1, GABPA, ATP5PF, MAF1, TNPO3, ING4, ZNF3, TRMU, PSMB7, TRIP4, C6orf89, TPRKB, TUT1,
MYG1, YBEY, MCM3AP, TRIM16, ZBTB6, PRPF18, GTF3C3, CDC16, METTL6, EAF1, CCZ1B, ADPRS, ZNF205, TTC14, PPIL3, NIF3L1, DPM2, WDR37, ZNF461, NCAPD2, MRPL51, NUDT5, UQCC1, CDC123, ZNF721,
PIGG, RPS21, PSMC2, ZSCAN25, ZKSCAN1, RAB11A, UBE3B, FRS2, FUBP3, TMUB2, GOLGA3, RIOK1, CAGE1, OGFOD2, TNFAIP1, IFT20, WDR36, STX4, NOXA1, MAPKAP1, OTUD7B, SECISBP2, CDKL3, COPS7B, SNRPE,
SDHAF2, CPSF7, DNAJC25-GNG10, DNAJC25, CLNS1A, ZNF343, NOL12, TVP23B, SLC39A3, UTP23, EMC4, ZNF316, NOM1, LUC7L2, NUDT1, MRM2, TAF12, DPP9, KAT5, VPS45, METTL9, FCF1, AREL1, FBXW9, C10orf88,
UBE4A, MAN2C1, COG3, ZNF45, POLL, DPCD, TRAPPC4, RPS25, TMEM68, TGS1, ZBED8L, SPATA2, ZKSCAN4, TBC1D22A, SRP14, OVCA2, POMP, FMC1-LUC7L2, FMC1, RPS6, GOLGB1, DBNL, ZDHHC4, PRPF6, TMEM69,
SDAD1, SKIC2, NELFE, MEIG1, C1orf74, SRP19, RTF2, SSR2, TSC2, NTHL1, GPR137, EIF1AD, BANF1, UBAC1, GATAD1, UBL5, ZNF485, SLC52A2, FBXL6, EDC3, ZNF333, FAM228B, LARP4, ZNF740, CSAD,
YME1L1, ZFP62, PRKAB1, MLEC, ZNF26, KNOP1, CARS1, TOR1AIP1, GOSR2, STYXL1, INSIG2, FBXW8, FBXO22, KHDC4, DDX18, FAM149B1, ECD, SLX1B, SLX1A, BOLA2B, SF3B6, STK36, SEC24C, RNF25, BOLA2,
NIPBL, MRPL27, EME1, PSMA6, RSL1D1, ZNF202, RFC2, HEMK1, GPS2, NKAP, TIMMDC1, ZSCAN9, C19orf53, MRPL28, UNC50, COA5, NDUFB3, HYCC2, SEC13, ZNF579, DDX1, SRBD1, GDAP1, PEX16, ELAC2,
ZNF550, MRPS22, PRKAG1, ADSL, RSL24D1, VPS52, RPS18, POLR2C, TFCP2, SDHD, REXO5, ERI2, SERP1, EIF2A, TSG101, METTL17, B3GAT3, DHX8, FARSA, MTERF1, UBL7, GLRX5, MRPS10, UTP11, TTF1,
ASB6, ZNF549, NUP54, UBLCP1, NDUFB7, MRPL33, ZNF408, ARHGAP1, BOLA2-SMG1P6, PDCD2, MAP3K13, WDR93, PEX11A, CHCHD2, CLASRP, VPS16, PCED1A, CCDC137, PDCD11, ATP5MK, SNX29, ZNHIT2, TIGD6, HMGXB3, CDK9,
ZNF394, TSR1, SGSM2, DNAJC14, THUMPD3, CSNK2A1, TSSK6, NDUFA13, SLIRP, ALKBH1, PPAN-P2RY11, PPAN, YJU2, RPS14, AP1B1, NEK9, NUP153, ZCCHC9, TATDN3, NSL1, FAM8A1, BBS10, CSNK1G1, MPHOSPH10, MCEE,
TTLL1, SEC14L1, SNIP1, TUBGCP6, EBNA1BP2, CFAP57, PCID2, CUL4A, ZBTB43, HIGD2A, SELENOH, TTC17, NOP16, HIKESHI, KIF22, SAR1A, ATG16L1, SZT2, MED8, COA6, THBS4, MTX3, GCN1, YAE1, ANAPC15,
SUGCT, MPLKIP, DNAJB6, RPE, ADAM17, PURB, ITGB3BP, EFCAB7, SRP54, PAFAH1B2, SUPT16H, RER1, MORN1, RFNG, GPS1, TFIP11, SCO1, DHX36, ADPRM, TPM3, PIGM, EIF3M, SIRT6, ZNF669, TATDN1,
NDUFB9, ANKRD24, LYPLA2, TMEM258, FEN1, FBXW2, TMEM33, GGA1, ZNF850, EXOSC3, CCDC71, GLI4, EFCAB6, SLC25A46, MITD1, NGDN, NSUN6, SAR1B, CCNT1, ERCC3, NUP214, DRG2, COPS9, FKBP1A, ZNF134,
PLEKHM3, MRPS23, PARG, MTF1, ATXN2, SART1, M6PR, KLRG1, ZER1, RPL30, ARIH2, ZNF235, PPID, GEMIN8, SNF8, PSMC4, PPIH, YIPF3, POLR1C, STMP1, ACSF3, PSMD6, KRIT1, ANKIB1, ZNF410,
LRRC49, HARS2, HARS1, PIBF1, DIS3, ZNF384, APMAP, NDUFB5, MRPL47, ZDHHC6, VTI1A, COX10, FBXW11, CSTPP1, PIK3CA, WDR25, WARS1, EEFSEC, MDM4, PALB2, DCTN5, ZNF696, ZNF251, EYA3, SUPT7L,
SLC4A1AP, PFKM, SLC24A1, SENP1, INTS14, ZNF266, MED15, HSPBP1, ZSCAN5A, TPRG1L, MAGEF1, SELENOO, NIP7, COG8, KLHDC4, ZNF773, NCSTN, COPA, THAP10, RPL35, ARPC5L, FAM91A1, CHMP2A, SMIM26, LLPH,
PPIL2, OGFOD1, NUDT21, PRR3, TMEM38A, SMIM7, RRP12, DCUN1D5, TAF13, GNL1, ATP6V1A, YRDC, C1orf122, CCDC14, ZNF791, ZNF490, DHX33, TMEM129, MOCS3, DPM1, ZNF623, NAA50, TACC3, PGAM5, PSMC1,
TIMM23, TRMT112, PRDX5, ABCF1, PCYT1A, USE1, PSMC5, FTSJ3, ZNF622, ZNF805, MRPS21, TMEM203, NDOR1, DDOST, E2F4, VIPAS39, AHSA1, CCDC77, RIPK1, MAPK8IP3, MOSMO, LRIF1, STRAP, ZNF875, ZNF558,
KDM5A, FYRD1, TBL3, PHAX, EIF3C, ZNF547, TRAPPC2B, VIRMA, UGGT1, ZNF407, ZNF768, EIF3CL, PRKCSH, ODAD3, TOMM6, PGGT1B, ZNF599, MPDU1, LOC100996842, ZNF23, P4HB, USP39, RRS1, MRPL40, VPS13B,
SNRPB2, WDR46, PFDN6, TMEM161B, TMA16, RPL27, GFM1, HIRA, DZIP3, CIP2A, METTL2A, USF1, KRABD2, SLC39A9, ERH, SF3B2, SF3B4, NELFB, C2orf68, TSNAX, SRA1, FBXO38, MCAT, MRPS18A, LRRC47,
UQCRQ, GDF9, MARCHF6, CSTF2, SEC61G, DCTN3, RAC1, LZTFL1, PEMT, GNAI3, GTF2A2, TRAPPC10, UBA2, RPL8, AGPAT1, ARID3B, ARPP19, PSMB4, FANCI, PPP1R11, KAT8, SELENOK, ZSWIM3, ACOT8, ZSCAN23,
PMPCA, ENTR1, TENT2, MGAT1, ZNF772, SPTY2D1, SNRPD1, SGTA, ERBB2, ZSWIM8, PSMC3IP, ARPC3, PHF5A, ACO2, METTL2B, ZNF787, ZBTB26, PRPF4, CDC26, EIF3H, PDAP1, BUD31, ZNF133, NACA, TOMM70,
LNP1, SMN2, SMN1, MAGOH, CAP1, SUMO1, ZNF530, PGAP3, MON1B, TFB2M, CNST, RNF121, LOC100133315, MRPL1, CCZ1, ZNF35, HSBP1, AGO3, PIK3R4, CCDC9, TIMM10B, ARFIP2, USP19, RPL6, PHRF1,
MINDY3, PRPF3, HDHD2, GATB, PHKA2, DR1, CFAP298-TCP10L, CFAP298, LAMTOR3, TOR1AIP2, UBOX5, FASTKD5, RAB5C, TOR1B, DDX21, MTBP, MRPL13, ELOC, TBC1D15, MIEF1, SCRN3, CIRSR, POLR1B, PIGW, MYO19,
UHMK1, KDM4D, CWC15, DPY19L3, ZNF226, PEX3, ADAT2, ELOF1, SDR39U1, PIH1D1, DPY19L4, B9D1, RAD54L2, INPP5K, ZNF596, ZSCAN22, SLC35A3, ZNF227, ZNF7, PSMD14, UQCC6, POLR2K, PRKAR1B, RAB40C, FAM32A,
SLC35E1, ADRM1, AGK, WDR26, MAPK7, MRPL58, ZWILCH, RPL4, EIF3F, ZNF830, CCT6B, POLDIP3, TEDC1, METTL14, PSMD9, HPD, NDUFS1, EEF1B2, CD2BP2, ARHGEF7, GNL2, EIF2B2, MED17, ERCC6L2, DDX46,
BCAS2, SEC31A, PPP4C, TMEM234, EIF3I, ZFPL1, CDCA5, ZNF195, WDR27, C6orf120, MTMR4, MAK16, CDC37, POLR2M, GNAI2, DDX42, CCDC47, C8orf33, UTP6, ZNF112, ABHD17A, ZNF865, CDK11B, ZNF778, EXD2,
COX8A, TMEM128, SPAG8, ZSCAN12, ZNF561, CCDC15, MTR, FANCM, ASXL1, ZNF570, PRPF38A, ORC1, NME7, BLZF1, EIF2S1, ATP6V1D, AGGF1, OXNAD1, DPH3, CACYBP, ZNF569, WDR3, GDAP2, LSG1, MTG1,
NDUFS7, ZDHHC7, PNPLA4, SPCS1, GLT8D1, THAP5, DNAJB9, WRAP73, SYF2, NGRN, ZC3H10, VWA8, RPL38, CCNC, ZNF684, SPATA33, FAF2, MED6, THEM4, VPS53, NOC2L, ZC3H13, CTU1, NOL10, WDR55,
MTPN, LUZP6, ZNF511, TUBGCP2, RMDN2, POFUT2, RPS26, ANKRD42, GPANK1, CSNK2B, NFXL1, GABARAPL2, SLC30A6, RBBP5, PNISR, TLN1, CREB3, THAP6, PSMB1, EXOC1, TUT7, SMIM15, STK11IP, TRAPPC12, ZNF776,
TBP, MED10, SNRPD3, GUCD1, EEF1AKMT4-ECE2, EEF1AKMT4, ALG3, KCTD2, ATP5PD, TRAIP, COX6A1, JMJD8, SYVN1, LOC390877, GTF2F1, TXN2, SF3B5, FBXL19, POLR3B, RABGEF1, MBD1, DPH2, USP38, BLOC1S6, TANK

Factor: PBRM1 (polybromo 1)
